GO term: neurogenesis
Species: Bos taurus
Database: Gene Ontology annotations
Description: Generation of cells within the nervous system.
Identifier: GO:0022008
Synonyms: nervous system cell generation
Parent terms: is a cell differentiation; part of nervous system development
Child terms with annotated genes: gliogenesis (85); generation of neurons (521)
Aspect: biological process
Further genes annotated only to more specific terms: 563
Evidence codes: IBA biological aspect of ancestor; IEA electronic annotation; ISS sequence or structural similarity

Genes annotated directly (4):
- VXN (vexin): involved in, IEA; ISS
- CLN5 (CLN5 intracellular trafficking protein): involved in, ISS; IEA
- NDUFS2 (NADH:ubiquinone oxidoreductase core subunit S2): involved in, ISS
- RITA1 (RBPJ interacting and tubulin associated 1): involved in, ISS

Genes annotated directly: involved in, IBA (26):
FGF1, HAP1, FGF16, TRAK2, FGF6, FGF2, FGF23, FGF22, HTT, LPAR1, FGF14, FGF13, FGF18, FGF10, PRDM12, FGF5, FGF20, CXCR4, FGF7, FGF17, FGF19, FGF8, FGF3, DAGLA, DAGLB,
FGF4

Genes annotated directly: involved in, IEA (21):
ASCL1, CACHD1, CCNYL1, EPHB1, ERCC6, FAT4, G3N1T1, KAT5, KAT8, MARCKS, MESP1, NAV1, NAV2, NAV3, SIX1, SLC1A1, TBX2, TUBA1A, WDR62, WNT1, WNT5A
